phosphatidylinositol 3-kinase complex, class III
Danio rerio, Gene Ontology annotations

A phosphatidylinositol 3-kinase complex that contains a catalytic class III phosphoinositide 3-kinase (PI3K) subunit bound to a regulatory (adaptor) subunit. Additional adaptor proteins may be present. Class III PI3Ks have a substrate specificity restricted to phosphatidylinositol (PI).

Identifier: GO:0035032
Synonyms: class III PI3K complex; phosphoinositide 3-kinase complex, class III
Parent terms: is a phosphatidylinositol 3-kinase complex
Child terms with annotated genes: phosphatidylinositol 3-kinase complex, class III, type I (1); phosphatidylinositol 3-kinase complex, class III, type II (2)
Aspect: cellular component
Evidence codes: IBA biological aspect of ancestor

Genes annotated directly (1):
- atg14 (autophagy related 14): part of, IBA

Further genes annotated to more specific terms (2):
becn1 uvrag
